# sepiapterin reductase (NADP+) activity

Organism: Macaca mulatta
Source: Gene Ontology annotations
Aspect: molecular function
Evidence codes: IBA biological aspect of ancestor; IEA electronic annotation

Catalysis of the reactions: 7,8-dihydrobiopterin + NADP+ = sepiapterin + NADPH + H+ and (6R)-L-erythro-5,6,7,8-tetrahydrobiopterin + 2 NADP+ = 6-pyruvoyl-5,6,7,8-tetrahydropterin + 2 H+ + 2 NADPH.

Genes annotated directly (1):
- SPR (sepiapterin reductase): enables, IBA; IEA

Identifier: GO:0004757
Parent terms: is a oxidoreductase activity, acting on the CH-OH group of donors, NAD or NADP as acceptor
